Structure: VA9
Species: Caenorhabditis elegans
Database: WormBase anatomy annotations
Description: Ventral cord motor neuron, innervates ventral body muscles
Identifier: WBbt:0004651
Parent terms: is a ventral cord neuron; is a VA neuron

Genes expressed here (16):
- unc-6 (Netrin unc-6): WBPaper00002378
- bnc-1 (Basonuclin zinc finger protein homolog): WBPaper00051453 | enriched, WBPaper00061651
- unc-4 (Homeobox protein unc-4): WBPaper00060123 | enriched, WBPaper00061651; WBPaper00066550
- cho-1 (High-affinity choline transporter 1): WBPaper00049020 | enriched, WBPaper00061651
- unc-62 (Homeobox protein unc-62): WBPaper00060123 | enriched, WBPaper00061651
- unc-17 (Vesicular acetylcholine transporter unc-17): WBPaper00049020
- acr-2 (Acetylcholine receptor subunit beta-type acr-2): WBPaper00060815 | enriched, WBPaper00061651; WBPaper00066550
- dbl-1 (Protein dbl-1): WBPaper00003401 | enriched, WBPaper00066550
- pag-3 (Zinc finger protein GFI1 homolog pag-3): WBPaper00002800; WBPaper00005229
- cfi-1 (AT-rich interactive domain-containing protein cfi-1): WBPaper00051453
- ace-2 (Carboxylic ester hydrolase): WBPaper00049020
- del-1 (Amiloride-sensitive sodium channel subunit alpha;Degenerin del-1): WBPaper00051453
- mab-5 (Homeobox protein mab-5): WBPaper00060123; WBPaper00062521 | enriched, WBPaper00066550
- lin-39 (Homeobox protein lin-39): WBPaper00059042
- exc-7 (RRM domain-containing protein): WBPaper00058767 | enriched, WBPaper00061651
- lin-41 (Protein lin-41): WBPaper00061922

Genes expressed here: WBPaper00060123 (19):
- ceh-100 (Homeobox domain-containing protein)
- ceh-13 (Homeobox protein ceh-13)
- ceh-18 (Homeobox protein ceh-18;POU domain protein)
- ceh-20 (Homeobox protein ceh-20)
- ceh-21 (Homeobox protein ceh-21)
- ceh-30 (Homeobox protein ceh-30)
- ceh-38 (Homeobox protein ceh-38;One cut domain family member)
- ceh-39 (Homeobox protein ceh-39)
- ceh-41 (Homeobox domain-containing protein)
- ceh-44 (Homeobox protein cut-like ceh-44)
- ceh-48 (One cut domain family member)
- ceh-58 (Homeobox domain-containing protein)
- ceh-74 (Homeobox domain-containing protein)
- ceh-82 (Homeobox domain-containing protein)
- ceh-88 (Homeobox domain-containing protein)
- ceh-89 (Homeodomain-only protein)
- mec-3 (Mechanosensory protein 3)
- nsy-7 (Transcription factor nsy-7)
- zfh-2 (Zinc Finger and Homeobox;Zinc finger homeobox protein 4;Zinc finger protein)

Genes expressed here: enriched, WBPaper00061651 (83):
- aldo-1 (Fructose-bisphosphate aldolase 1)
- blos-2 (Biogenesis of lysosome-related organelles complex 1 subunit 2)
- C01C4.3 (Protein kinase domain-containing protein;Putative serine/threonine-protein kinase C01C4.3)
- C08G9.1 (Activin_recp domain-containing protein)
- C13A2.12 (Trichohyalin)
- C30E1.9 (ncRNA)
- cle-1 (Collagen alpha-1(XVIII) chain;Endostatin domain-containing protein;Fibronectin type-III domain-containing protein)
- cpx-1 (Putative complexin-1)
- eat-6 (Sodium/potassium-transporting ATPase subunit alpha)
- enol-1 (Enolase)
- F08D12.12 (RING-type domain-containing protein)
- F08G5.3 (BMERB domain-containing protein;Mnd1 domain-containing protein)
- F22B5.4 (Mitochondrial cytochrome c oxidase subunit VIa)
- F32B4.5 (KCTD8/12/16 H1 domain-containing protein)
- F38B6.17 (ncRNA)
- F43C9.2 (Calmodulin;EF-hand domain-containing protein)
- F47D12.3 (BTB/POZ domain-containing protein)
- F52A8.3 (uncharacterized protein)
- frm-1 (Moesin/ezrin/radixin homolog 1)
- ftt-2 (14-3-3 domain-containing protein;14-3-3-like protein 2)
- gar-2 (G-protein coupled receptors family 1 profile domain-containing protein;Muscarinic acetylcholine receptor gar-2)
- gem-4 (Nicotinic receptor-associated protein 1)
- glb-22 (GLOBIN domain-containing protein;Globin domain-containing protein)
- gpd-2 (Glyceraldehyde-3-phosphate dehydrogenase 2)
- gpr-158 (G-protein coupled receptors family 3 profile domain-containing protein)
- hex-1 (Beta-hexosaminidase A)
- his-24 (Histone 24)
- his-72 (Histone H3.3 type 2)
- hsp-16.11 (Heat shock protein Hsp-16.1/Hsp-16.11)
- hsp-70 (Heat shock protein 70)
- K07C11.7 (Calcineurin-like phosphoesterase domain-containing protein;UPF0046 protein K07C11.7)
- K09E4.4 (Alpha-N-acetylglucosaminidase)
- K09F6.10 (DNA-directed DNA polymerase)
- K09F6.13 (Nuclear receptor domain-containing protein)
- kin-1 (cAMP-dependent protein kinase catalytic subunit)
- lgc-31 (Neur_chan_memb domain-containing protein;Neurotransmitter-gated ion-channel transmembrane domain-containing protein)
- lgc-36 (Ligand-Gated ion Channel)
- madd-4 (Protein madd-4)
- mec-12 (Detyrosinated tubulin alpha-3 chain)
- mfsd-6 (Major facilitator superfamily associated domain-containing protein)
- nanp-1 (Phosphoglycolate phosphatase)
- nlp-13 (Neuropeptide-Like Protein)
- nlp-15 (Neuropeptide-Like Protein)
- nlp-21 (Neuropeptide-Like Protein)
- nlp-58 (Neuropeptide-Like Protein)
- nlp-71 (Neuropeptide-Like Protein)
- nlp-9 (Neuropeptide-Like Protein)
- oaz-1 (Ornithine decarboxylase antizyme)
- oig-5 (Ig-like domain-containing protein)
- pck-1 (Phosphoenolpyruvate carboxykinase)
- rab-3 (Ras-related protein Rab-3)
- ric-4 (Synaptosomal-associated protein)
- sfrp-1 (NTR domain-containing protein;Secreted frizzled-related protein 1;Secreted frizzled-related protein 5-like)
- snt-1 (C2 domain-containing protein;Synaptotagmin-1)
- soem-1 (Protein soem-1)
- T10B5.4 (N-acetyltransferase domain-containing protein;aralkylamine N-acetyltransferase)
- T19C3.3 (uncharacterized protein)
- T28D6.5 (CUB domain-containing protein)
- tba-2 (Tubulin alpha-2 chain)
- tent-5 (polynucleotide adenylyltransferase)
- tos-1 (Target Of Splicing)
- tsp-7 (Tetraspanin)
- ttr-52 (Transthyretin-like protein 52)
- twk-30 (Fibronectin type-III domain-containing protein)
- twk-40 (Potassium channel domain-containing protein)
- twk-43 (Potassium channel domain-containing protein)
- twk-48 (Potassium channel domain-containing protein)
- twk-49 (Potassium channel domain-containing protein)
- unc-115 (Actin-binding lim zn-finger protein limatin involved in axon guidance)
- unc-41 (Putative stoned B-like protein)
- unc-69 (Short coiled-coil protein;Short coiled-coil protein homolog)
- unc-80 (Protein unc-80)
- VM106R.1 (BTB domain-containing protein)
- vps-25 (Vacuolar protein-sorting-associated protein 25)
- W05H12.1 (Activin_recp domain-containing protein)
- xbp-1 (X-box-binding protein 1)
- Y119C1B.3 (Transmembrane protein 26)
- Y43F8B.2 (GSKIP domain-containing protein)
- Y53F4B.51 (uncharacterized protein)
- Y55B1BR.6 (Ovule protein)
- ZC155.2 (Histone H2A/H2B/H3 domain-containing protein)
- ZK622.5 (Cadherin domain-containing protein)
- zyx-1 (Zyxin)

Genes expressed here: enriched, WBPaper00061651; WBPaper00066550 (9):
lin-15B F38B6.2 nssp-78 unc-54 lin-15A W02C12.2 pqn-52 tpan-1 nssp-12

Genes expressed here: enriched, WBPaper00066550 (36):
21ur-11480 acox-1.5 bath-15 C18A11.1 C47E12.12 C50C3.5 C50D2.6 cah-3 cal-2 cutl-17 cwn-1 cyk-7 cyts-1 dmsr-1 enu-3.2 F10E9.12 F13E9.11 F26E4.3 F53F8.6 F56H9.2 flp-11 flp-9 fnci-1 frpr-2 gbf-1
insc-1 lgc-35 lgc-38 nlp-11 rig-4 srb-17 sup-1 trx-4 twk-35 ZK1073.2 ZK380.6
